# Myeloid Cell Blood Human

Organism: Homo sapiens
Source: Enrichr library CellMarker 2024
Set type: marker genes of a cell type
Resource: http://bio-bigdata.hrbmu.edu.cn/CellMarker/

Genes (28):
- CD163 (CD163 molecule)
- CD1C (CD1c molecule)
- CD68 (CD68 molecule)
- CD86 (CD86 molecule)
- CDKN1C (cyclin dependent kinase inhibitor 1C)
- CLEC4C (C-type lectin domain family 4 member C)
- CST4 (cystatin S)
- CXCL8 (C-X-C motif chemokine ligand 8)
- CXCR4 (C-X-C motif chemokine receptor 4)
- CYBB (cytochrome b-245 beta chain)
- FCGR3A (Fc gamma receptor IIIa)
- FCN1 (ficolin 1)
- FGR (FGR proto-oncogene, Src family tyrosine kinase)
- FUT4 (fucosyltransferase 4)
- IL1B (interleukin 1 beta)
- ITGA2B (integrin subunit alpha 2b)
- ITGAM (integrin subunit alpha M)
- ITGAX (integrin subunit alpha X)
- LRP1 (LDL receptor related protein 1)
- LST1 (leukocyte specific transcript 1)
- LYZ (lysozyme)
- MME (membrane metalloendopeptidase)
- MNDA (myeloid cell nuclear differentiation antigen)
- MS4A6A (membrane spanning 4-domains A6A)
- PF4 (platelet factor 4)
- S100A8 (S100 calcium binding protein A8)
- SERPINA1 (serpin family A member 1)
- VCAN (versican)
